GO term: D-glucosamine biosynthetic process
Species: Mus musculus
Database: Gene Ontology annotations
Description: The chemical reactions and pathways resulting in the formation of glucosamine (2-amino-2-deoxyglucopyranose), an aminodeoxysugar that occurs in combined form in chitin.
Identifier: GO:0006042
Synonyms: chitosamine biosynthesis; chitosamine biosynthetic process; glucosamine anabolism; glucosamine biosynthesis; glucosamine biosynthetic process; glucosamine formation
Parent terms: is a D-glucosamine metabolic process; is a glucosamine-containing compound biosynthetic process
Aspect: biological process
Evidence codes: ISO sequence orthology

Genes annotated directly (1):
- Gfpt1 (glutamine fructose-6-phosphate transaminase 1): involved in, ISO
